Organism: Mus musculus
Source: Mouse Genome Informatics, Mammalian Phenotype annotations of single-gene genotypes

Genes whose perturbation gives this phenotype (7):
- Arnt2 (aryl hydrocarbon receptor nuclear translocator 2): Arnt2<tm1Yfk>/Arnt2<tm1Yfk> PMID:11318878
- Grn (granulin): Grn<tm1.1Aidi>/Grn<tm1.1Aidi> PMID:30271659
- Hap1 (huntingtin-associated protein 1): Hap1<tm1Xjl>/Hap1<tm1Xjl> PMID:12890790
- Otp (orthopedia homeobox): Otp<tm1Tlu>/Otp<tm1Tlu> PMID:11071765
- Sim1 (single-minded family bHLH transcription factor 1): Sim1<tm1Fan>/Sim1<tm1Fan> PMID:9784500
- Tet1 (tet methylcytosine dioxygenase 1): Tet1<tuft>/Tet1<tuft> PMID:22246904
- Tph2 (tryptophan hydroxylase 2): Tph2<tm1Pasq>/Tph2<tm1.1Pasq> PMID:23007167

Phenotype: abnormal paraventricular hypothalamic nucleus morphology
any structural anomaly of a group of magnocellular neurons located in the periventricular zone of the anterior half of the hypothalamus
Identifier: MP:0008845
Synonyms: abnormal hypothalamic paraventricular nucleus morphology; abnormal paraventricular nucleus morphology
Parent terms: is a abnormal hypothalamic nucleus morphology
